SPECIFIC DEVELOPMENTAL DISORDER
Homo sapiens, Enrichr library Jensen DISEASES Curated 2025

Set type: genes associated with a disease
Resource: http://diseases.jensenlab.org/

Genes (33):
- ARID1A (AT-rich interaction domain 1A)
- POGZ (pogo transposable element derived with ZNF domain)
- SMARCE1 (SWI/SNF related BAF chromatin remodeling complex subunit E1)
- MECP2 (methyl-CpG binding protein 2)
- HIVEP2 (HIVEP zinc finger 2)
- SMARCB1 (SWI/SNF related BAF chromatin remodeling complex subunit B1)
- SMARCC2 (SWI/SNF related BAF chromatin remodeling complex subunit C2)
- SYNGAP1 (synaptic Ras GTPase activating protein 1)
- PIGO (phosphatidylinositol glycan anchor biosynthesis class O)
- AFF2 (ALF transcription elongation factor 2)
- DPF2 (double PHD fingers 2)
- PRPS1 (phosphoribosyl pyrophosphate synthetase 1)
- DNMT3A (DNA methyltransferase 3 alpha)
- PACS1 (phosphofurin acidic cluster sorting protein 1)
- PQBP1 (polyglutamine binding protein 1)
- PPP2R5D (protein phosphatase 2 regulatory subunit B'delta)
- SLC9A6 (solute carrier family 9 member A6)
- SMARCA4 (SWI/SNF related BAF chromatin remodeling complex subunit ATPase 4)
- FOXP2 (forkhead box P2)
- UBE3B (ubiquitin protein ligase E3B)
- SOX4 (SRY-box transcription factor 4)
- ADNP (activity dependent neuroprotector homeobox)
- PIGV (phosphatidylinositol glycan anchor biosynthesis class V)
- PHF8 (PHD finger protein 8)
- AHDC1 (AT-hook DNA binding motif containing 1)
- PGAP2 (post-GPI attachment to proteins 2)
- ARID2 (AT-rich interaction domain 2)
- SETBP1 (SET binding protein 1)
- ARID1B (AT-rich interaction domain 1B)
- SOX11 (SRY-box transcription factor 11)
- SMS (spermine synthase)
- ARX (aristaless related homeobox)
- SLITRK1 (SLIT and NTRK like family member 1)
